endonuclease activity
Canis lupus familiaris, Gene Ontology annotations

Catalysis of the cleavage of ester linkages within nucleic acids by creating internal breaks.

Identifier: GO:0004519
Parent terms: is a nuclease activity
Child terms with annotated genes: DNA endonuclease activity (54); RNA endonuclease activity (59)
Aspect: molecular function
Evidence codes: IBA biological aspect of ancestor; IEA electronic annotation

Genes annotated directly (1):
- DIS3 (DIS3 homolog, exosome endoribonuclease and 3'-5' exoribonuclease): enables, IBA; IEA

Genes annotated directly: enables, IEA (23):
- DNASE1L3 (deoxyribonuclease 1L3)
- N4BP2 (NEDD4 binding protein 2)
- REXO4 (REX4 homolog, 3'-5' exonuclease)
- RNASEH1 (ribonuclease H1)
- APEX1 (apurinic/apyrimidinic endodeoxyribonuclease 1)
- MRE11 (MRE11 homolog, double strand break repair nuclease)
- MUS81 (MUS81 structure-specific endonuclease subunit)
- RAG1 (recombination activating 1)
- SMG6 (SMG6 nonsense mediated mRNA decay factor)
- ERCC5 (ERCC excision repair 5, endonuclease)
- APEX2 (apurinic/apyrimidinic endodeoxyribonuclease 2)
- EXOG (exo/endonuclease G)
- GIN1 (gypsy retrotransposon integrase 1)
- SND1 (staphylococcal nuclease and tudor domain containing 1)
- TSEN2 (tRNA splicing endonuclease subunit 2)
- ENDOV (endonuclease V)
- LAS1L (LAS1 like ribosome biogenesis factor)
- ERN1 (endoplasmic reticulum to nucleus signaling 1)
- ANKLE1 (ankyrin repeat and LEM domain containing 1)
- NYNRIN (NYN domain and retroviral integrase containing)
- ERN2 (endoplasmic reticulum to nucleus signaling 2)
- ZRANB3 (zinc finger RANBP2-type containing 3)
- ENDOG (endonuclease G)

Further genes annotated to more specific terms (88):
A0A8I3MZF9, A0A8I3P6F9, AGO2, ALKBH1, ANKZF1, APLF, ASTE1, BIVM, Canis lupus familiaris (dog) Nuclear RNase P (ENSCAFG00000027680.3, ENSCAFG00030012940.1, ENSCAFG00040020451.1, ENSCAFG00845026457.1), Canis lupus familiaris (dog) Nuclear RNase P (ENSCAFG00000027967.2, ENSCAFG00845008932.1), Canis lupus familiaris (dog) Nuclear RNase P (ENSCAFG00000028119.2, ENSCAFG00030001406.1, ENSCAFG00040000415.1, ENSCAFG00845018452.1), Canis lupus familiaris (dog) Nuclear RNase P (ENSCAFG00000047221.2, ENSCAFG00030006601.1, ENSCAFG00040020513.1, ENSCAFG00845009468.1), Canis lupus familiaris (dog) Nuclear RNase P (ENSCAFG00000051571.1, ENSCAFG00030008943.1, ENSCAFG00040008957.1, ENSCAFG00845021682.1), CPSF3, DBR1, DFFB, DICER1, DNA2, DNASE1, DNASE1L1, DNASE1L2, DNASE2, DNASE2B, DROSHA, ELAC1,
ELAC2, EME1, ENDOU, ERCC4, EXO1, FAN1, FEN1, GEN1, INTS11, KHNYN, LACTB2, LOC486307, MBLAC1, MGME1, MLH1, MRPL44, NEIL1, NEIL2, NEIL3, NME1, NOB1, NTHL1, NUDT16, OGG1, PIWIL1,
PIWIL2, PIWIL4, PLD6, PMS1, POLB, POP1, POP5, POP7, PRORP, RAD50, RAD51C, RBBP8, RCL1, RNASEH2A, RNASEK, RNASET2, RNase_MRP, RPP25, RPP30, RPP38, RPP40, RPPH1, RPS3, SLFN14, SLX1A,
SWT1, TATDN1, TATDN3, TSEN34, TSNAX, XRCC1, XRCC3, XRCC5, XRCC6, ZC3H12A, ZC3H12B, ZC3H12C, ZC3H12D
